Organism: Homo sapiens
Source: miEAA, miRTarBase mature

microRNAs (27):
hsa-miR-1207-5p, hsa-miR-1250-5p, hsa-miR-1469, hsa-miR-1909-3p, hsa-miR-3140-5p, hsa-miR-3180, hsa-miR-3180-3p, hsa-miR-3196, hsa-miR-345-3p, hsa-miR-3620-3p, hsa-miR-3960, hsa-miR-4423-3p, hsa-miR-4467, hsa-miR-4479, hsa-miR-4746-3p, hsa-miR-4763-3p, hsa-miR-4790-3p, hsa-miR-5197-5p, hsa-miR-604, hsa-miR-628-5p, hsa-miR-658, hsa-miR-6722-3p, hsa-miR-6816-5p, hsa-miR-6820-5p, hsa-miR-8072,
hsa-miR-877-3p, hsa-miR-885-3p

microRNA set: POU3F3
